microRNA set: N-acetyllactosaminide 3-alpha-galactosyltransferase activity
Species: Mus musculus
Database: miEAA, miRPathDB GO Molecular function mature

microRNAs (1):
mmu-miR-1960
